Organism: Homo sapiens
Source: Rat Genome Database Pathway Ontology annotations
Evidence codes: ISO sequence orthology; TAS traceable author statement

Genes annotated directly (19):
- ADSL (adenylosuccinate lyase): TAS PMID:20005278
- ADSS1 (adenylosuccinate synthase 1): TAS PMID:10218106
- ADSS2 (adenylosuccinate synthase 2): TAS PMID:10218106
- AK1 (adenylate kinase 1): ISO PMID:16167529
- AK2 (adenylate kinase 2): ISO PMID:16167529
- AK3 (adenylate kinase 3): ISO PMID:16167529
- AK4 (adenylate kinase 4): ISO PMID:16167529
- AK5 (adenylate kinase 5): TAS PMID:16167529
- ATIC (5-aminoimidazole-4-carboxamide ribonucleotide formyltransferase/IMP cyclohydrolase): TAS PMID:20005278; ISO PMID:9332377
- GART (phosphoribosylglycinamide formyltransferase, phosphoribosylglycinamide synthetase, phosphoribosylaminoimidazole synthetase): TAS PMID:12450384
- GMPS (guanosine monophosphate synthase): TAS PMID:20005278
- IMPDH1 (inosine monophosphate dehydrogenase 1): ISO PMID:18295529
- IMPDH2 (inosine monophosphate dehydrogenase 2): ISO PMID:18295529
- PAICS (phosphoribosylaminoimidazole carboxylase and phosphoribosylaminoimidazolesuccinocarboxamide synthase): ISO PMID:7742366
- PPAT (phosphoribosyl pyrophosphate amidotransferase): TAS PMID:20005278
- PRPS1 (phosphoribosyl pyrophosphate synthetase 1): TAS PMID:20005278
- PRPS1L1 (phosphoribosyl pyrophosphate synthetase 1 like 1): TAS PMID:20005278
- PRPS2 (phosphoribosyl pyrophosphate synthetase 2): TAS PMID:20005278
- TAF9 (TATA-box binding protein associated factor 9): TAS PMID:16167529

Pathway: de novo purine biosynthetic pathway
De novo purine biosynthesis requires ten enzymatic reactions to produce inosine monophosphate (IMP). Both adenine and guanine are then derived from IMP via several reactions. Purines are synthesized as nucleosides, i.e., as bases attached to ribose. Purines can also be created synthetically.
Identifier: PW:0000867
Parent terms: is a purine biosynthetic pathway
